ZNF408 (zinc finger protein 408)
Homo sapiens, ChEA3, GTEx co-expression library

Content: the 300 genes whose expression follows the factor's most closely across GTEx samples

Co-expressed genes (300):
MED18, CLP1, GPATCH3, RAMAC, BLOC1S4, ABT1, HPS6, COMMD5, BLOC1S3, FKBPL, GEMIN7, DDX28, INTS5, TFIP11, MAD2L1BP, EIF1AD, DDX49, TIMM29, PRCC, CHMP6, C6orf47, NAIF1, ZNF526, ZNF787, BORCS6,
TTI2, GCC1, ZNF79, ZNF668, RPUSD2, UBOX5, NME6, VMA12, FADD, BRMS1, TBCC, ZBTB3, UQCC4, PTCD1, SWSAP1, ZMAT5, CHTF8, TIGD5, PUSL1, MED6, MED11, YJU2, GMEB1, ZNF282, ATG101,
AFG2B, ZNF18, NSUN5, ALKBH1, SCNM1, KBTBD4, ZBTB45, RRP36, DHX8, WDR74, TIRAP, PPP4C, C14orf93, ISY1, NRBF2, ADAT3, RAB35, TMEM186, ZSWIM1, CCDC71, SMG8, SDHAF2, APEX2, RNF113A, GNB1L,
CRNKL1, UQCC3, TMEM102, MUL1, DNTTIP1, C8orf76, TMEM60, CSTF1, ALKBH4, POP7, RPUSD1, ABRAXAS2, ZNF581, SNIP1, BCDIN3D, TMEM11, OXLD1, ZC3H10, WRAP53, PHAF1, BACC1, TMEM203, SMUG1, VPS25, KIAA2013,
POP4, USP10, RAB5IF, INTS15, CTU1, FLAD1, ZSCAN22, ZNF490, ZNF341, POLR1H, RFC2, PUS3, LENG1, ZXDC, ZNF416, TAF12, CDC26, APBA3, TP53RK, GET4, TOM1, PYCARD, ZNF524, PHF5A, RBBP5,
BRF2, CENPBD1P, NOP10, UFSP1, PCGF1, MED31, ZNF438, PRMT5, ZNF557, NRDE2, YIPF1, B9D2, TOR1B, SLC61A1, CYREN, RAB1B, ZNF777, THOC6, THAP11, GNL3L, TMED1, PRICKLE3, AP5B1, SUPT4H1, GRWD1,
TMPPE, RXRA, PLIN3, FAM89B, GPN2, GPANK1, ARMC7, PARS2, TMEM115, PSMD13, DEDD, PSMD9, RNF25, ZDHHC12, TWNK, CCDC97, MRM3, C18orf21, CTDP1, NKIRAS2, UBIAD1, TOP3A, MTMR14, MPPE1, TYW2,
CDC123, MRPS2, CCDC174, LSM12, IGF2R, UFD1, MOCS3, AXIN1, NUDT22, BIN3, TRIAP1, DNAJC17, SLC7A6OS, LITATS1, MAIP1, EXOSC5, MSRB1, ZBTB24, ZNF830, MRPS12, DPP9-AS1, COP1, SPTY2D1, UBALD2, PPP1R3D,
QTGAL, SCYL3, MRM2, FRAT2, DPP9, INKA1, ASB7, ADPRS, ZNF319, PINX1, PTRH2, HAPSTR1, ATG7, NAA60, MRPS18A, NFYC, BCL2L12, LAMTOR2, VTI1A, CLPP, PHF23, PIGBOS1, CNIH4, SUV39H1, ZSCAN16,
ALOX12-AS1, EXOC8, IMP3, TEN1, DHX37, LACTB, STK16, IL6R, BYSL, NOP9, TSPO, TAF6L, LLPH, SHLD1, CCDC137, FRAT1, SDF2, TMEM187, GTF2B, RFXANK, NR2C2AP, BLTP1, RAF1, SLC31A2, TWF2,
RPS6KB2, TIMM17B, SNAP29, TSSC4, PRPF18, LIN37, SPRTN, TUT7, MLX, TTC9C, PEX39, MGME1, RRP12, DNAJB12, MAP2K3, FBXO6, CHIC2, METTL13, MMADHC, SH3BP5L, ZBTB6, NHEJ1, SNRNP35, PDSS1, EMC8,
CHCHD1, KTI12, SART1, METTL2A, FAM32A, COA7, SMCR8, LYPLA2, PPP1CA, TOR1A, TRMT6, MXD3, CDA, CCDC22, PIGC, AKT1S1, TMEM185B, ZNF865, PGGT1B, ZNF587B, ZBTB7B, CIDEB, ZSWIM3, NHLRC1, NKAP
